Organism: Homo sapiens
Source: DisGeNET, all sources
Class: Disease or Syndrome

Score 0.3 or more (13):
SMCHD1, DUX4, FRG1, DUX4L1, LUM, ACAN, CDKN1A, COL3A1, DCN, ELN, GSTT2, HSPA1B, HSPA4

Score 0.1 to 0.3 (3):
- FAT1 (FAT atypical cadherin 1)
- LARGE1 (LARGE xylosyl- and glucuronyltransferase 1)
- FSHMD1A (facioscapulohumeral muscular dystrophy 1A)

Score below 0.1, mostly text-mined (127):
- FLNA (filamin A)
- DMD (dystrophin)
- FRG2 (FSHD region gene 2)
- SLC25A4 (solute carrier family 25 member 4)
- SAT2 (spermidine/spermine N1-acetyltransferase family member 2)
- DUX4L2 (double homeobox 4 like 2 (pseudogene))
- LOC107987484 (double homeobox protein 4 like)
- LOC107987485 (double homeobox protein 4 like)
- LOC107987486 (double homeobox protein 4 like)
- LOC107987487 (double homeobox protein 4 like)
- DNMT3B (DNA methyltransferase 3 beta)
- IFNG (interferon gamma)
- IL2 (interleukin 2)
- PAX7 (paired box 7)
- FXR1 (FMR1 autosomal homolog 1)
- PRPF6 (pre-mRNA processing factor 6)
- DUX4L9 (double homeobox 4 like 9 (pseudogene))
- CAPN3 (calpain 3)
- LMNA (lamin A/C)
- PITX1 (paired like homeodomain 1)
- BRD2 (bromodomain containing 2)
- SEA (S13 erythroblastosis (avian) oncogene homolog)
- CTCF (CCCTC-binding factor)
- PDLIM3 (PDZ and LIM domain 3)
- EIF3K (eukaryotic translation initiation factor 3 subunit K)
- SGSM3 (small G protein signaling modulator 3)
- SLC38A2 (solute carrier family 38 member 2)
- DBET (D4Z4 binding element transcript)
- ALPP (alkaline phosphatase, placental)
- ANXA13 (annexin A13)
- BMAL1 (basic helix-loop-helix ARNT like 1)
- ATHS (atherosclerosis susceptibility (lipoprotein associated))
- C1QBP (complement C1q binding protein)
- CAV2 (caveolin 2)
- CD44 (CD44 molecule (IN blood group))
- CDC27 (cell division cycle 27)
- CDKN3 (cyclin dependent kinase inhibitor 3)
- CREBBP (CREB binding lysine acetyltransferase)
- CRK (CRK proto-oncogene, adaptor protein)
- CRYM (crystallin mu)
- MAPK14 (mitogen-activated protein kinase 14)
- EIF4E (eukaryotic translation initiation factor 4E)
- EMD (emerin)
- EP300 (EP300 lysine acetyltransferase)
- ESR2 (estrogen receptor 2)
- EWSR1 (EWS RNA binding protein 1)
- FGF1 (fibroblast growth factor 1)
- FGF2 (fibroblast growth factor 2)
- FHL1 (four and a half LIM domains 1)
- FSHMD1B
- MSTN (myostatin)
- HSPG2 (heparan sulfate proteoglycan 2)
- IL4 (interleukin 4)
- IL6 (interleukin 6)
- IL10 (interleukin 10)
- IRF1 (interferon regulatory factor 1)
- IRF2 (interferon regulatory factor 2)
- ITGB6 (integrin subunit beta 6)
- MYF5 (myogenic factor 5)
- MYH7 (myosin heavy chain 7)
- PAX3 (paired box 3)
- PCNT (pericentrin)
- PMP22 (peripheral myelin protein 22)
- PPIA (peptidylprolyl isomerase A)
- MAPK1 (mitogen-activated protein kinase 1)
- OPN1LW (opsin 1, long wave sensitive)
- RTN1 (reticulon 1)
- CCL20 (C-C motif chemokine ligand 20)
- SDC2 (syndecan 2)
- ST3GAL4 (ST3 beta-galactoside alpha-2,3-sialyltransferase 4)
- SKP1 (S-phase kinase associated protein 1)
- SLPI (secretory leukocyte peptidase inhibitor)
- TACR2 (tachykinin receptor 2)
- TIMP3 (TIMP metallopeptidase inhibitor 3)
- TP53 (tumor protein p53)
- AIMP2 (aminoacyl tRNA synthetase complex interacting multifunctional protein 2)
- FOSL1 (FOS like 1, AP-1 transcription factor subunit)
- CHAF1B (chromatin assembly factor 1 subunit B)
- H4C9 (H4 clustered histone 9)
- H4C1 (H4 clustered histone 1)
- H4C4 (H4 clustered histone 4)
- H4C6 (H4 clustered histone 6)
- H4C12 (H4 clustered histone 12)
- H4C11 (H4 clustered histone 11)
- H4C3 (H4 clustered histone 3)
- H4C8 (H4 clustered histone 8)
- H4C2 (H4 clustered histone 2)
- H4C5 (H4 clustered histone 5)
- H4C13 (H4 clustered histone 13)
- H4C14 (H4 clustered histone 14)
- CCNA1 (cyclin A1)
- CNOT8 (CCR4-NOT transcription complex subunit 8)
- ZFYVE9 (zinc finger FYVE-type containing 9)
- GRAP2 (GRB2 related adaptor protein 2)
- CHAF1A (chromatin assembly factor 1 subunit A)
- G3BP1 (G3BP stress granule assembly factor 1)
- FST (follistatin)
- CXCL13 (C-X-C motif chemokine ligand 13)
- AHSA1 (activator of HSP90 ATPase activity 1)
- CCL27 (C-C motif chemokine ligand 27)
- DCTN3 (dynactin subunit 3)
- PSD4 (pleckstrin and Sec7 domain containing 4)
- SUMF2 (sulfatase modifying factor 2)
- RNF19A (ring finger protein 19A, RBR E3 ubiquitin protein ligase)
- ATRNL1 (attractin like 1)
- POLDIP2 (DNA polymerase delta interacting protein 2)
- RGCC (regulator of cell cycle)
- KLF15 (KLF transcription factor 15)
- CNOT7 (CCR4-NOT transcription complex subunit 7)
- RBFOX1 (RNA binding fox-1 homolog 1)
- NAT10 (N-acetyltransferase 10)
- FBXW7 (F-box and WD repeat domain containing 7)
- LRP2BP (LRP2 binding protein)
- PAG1 (phosphoprotein membrane anchor with glycosphingolipid microdomains 1)
- ASH1L (ASH1 like histone lysine methyltransferase)
- PCBP4 (poly(rC) binding protein 4)
- RTN4 (reticulon 4)
- IL21 (interleukin 21)
- ASRGL1 (asparaginase and isoaspartyl peptidase 1)
- MBD3L1 (methyl-CpG binding domain protein 3 like 1)
- SPECC1 (sperm antigen with calponin homology and coiled-coil domains 1)
- H4C16 (H4 histone 16)
- MIR206 (microRNA 206)
- H4C15 (H4 clustered histone 15)
- MIR411 (microRNA 411)
- MIR1307 (microRNA 1307)
- LDB3 (LIM domain binding 3)

Disease: Muscular Dystrophy, Facioscapulohumeral
UMLS: C0238288
